GO term: positive regulation of nuclear cell cycle DNA replication
Species: Schizosaccharomyces pombe
Database: Gene Ontology annotations
Description: Any process that activates or increases the frequency, rate or extent of the DNA-dependent DNA replication that occurs in the nucleus of eukaryotic organisms as part of the cell cycle.
Identifier: GO:0010571
Synonyms: positive regulation of DNA replication involved in S phase; positive regulation of DNA replication involved in S-phase
Parent terms: is a regulation of nuclear cell cycle DNA replication; is a positive regulation of cell cycle process; is a positive regulation of DNA-templated DNA replication
Regulates: positively regulates nuclear DNA replication
Child terms with annotated genes: positive regulation of mitotic cell cycle DNA replication (3); positive regulation of initiation of premeiotic DNA replication (4)
Aspect: biological process
Evidence codes: IBA biological aspect of ancestor

Genes annotated directly (1):
- dfp1 (Hsk1-Dfp1 kinase complex regulatory subunit Dfp1): involved in, IBA

Further genes annotated to more specific terms (5):
- cdc2 (cyclin-dependent protein kinase Cdk1/Cdc2)
- hsk1 (Dbf4(Dfp1)-dependent protein kinase Hsk1)
- mek1 (meiosis-specific serine/threonine protein kinase)
- rad3 (ATR checkpoint kinase Rad3)
- tel1 (ATM checkpoint kinase)
